Waist-Hip Ratio
Homo sapiens, DisGeNET, all sources

UMLS: C0205682
Class: Organism Attribute

Score 0.1 to 0.3 (565):
ABCA1, ADCY5, ADH1B, ADORA1, ADORA2B, AMPD3, ANK3, APOE, RERE, ATP2A1, ATP2B1, BBS4, BCKDHB, CCND1, BCL2, BDNF, BMP2, BTD, MPPED2, CALCR, RUNX1, CD34, CD79B, CDH13, CFTR,
COL4A1, COL4A2, COL5A1, COL6A2, COL8A1, COL9A3, COL11A1, COL15A1, CPA1, CLDN7, CRHR1, CSK, CUX1, CYP19A1, CYP21A2, DAG1, DGKB, DGKG, DGKQ, DLG1, DLG2, DNASE1L3, DPP4, DPYD, DTX1,
ECE1, PHC1, MEGF8, EPHB1, EYA4, MECOM, EYA1, EYA2, EZH1, BPTF, FGF1, FGF2, FGFR1, FKBP4, FOXC1, FOXO3, FN1, NR5A2, GIPR, GRB2, GRB10, GRIN2B, GTF2B, HTT, HLA-C,
HMBS, HMGB1, FOXA3, HOXA11, HOXC4, HOXC6, HSPA4, NDST1, IGF1R, IGFBP3, RBPJ, TNFRSF9, FOXK2, INSR, ITGA7, ITGA9, ITGB8, KCNJ6, KCNJ12, KCNJ15, KCNN3, AFF3, LAMA4, LAMB1, LHCGR,
LMX1A, LOXL1, LPL, LTBP2, SMAD3, SMAD6, MAPT, MC4R, MCC, MEF2A, MEIS1, MEIS2, MAP3K3, MGMT, CIITA, MMP16, MN1, MYH11, MYO9B, NBL1, NCAM1, NID1, NPAS2, NPC1, NPR3,
OPCML, OPRL1, PAM, PBX1, PCSK5, PEPD, PGC, PIGC, PIK3C2B, PKD1, PLCB3, PLD1, PML, POU5F1B, PPL, PPP2R1B, PPP2R3A, PPP2R5A, PPP3R1, PRIM1, PROX1, PTK7, PTPRG, RAD51, RAD51B,
RAPSN, ARID4A, RBL2, RBMS1, RFX4, ROBO1, RORA, RREB1, ATXN2, SCN2A, SCN4A, SGCD, SHBG, SHMT1, SIPA1, SLC22A3, SRPK2, STAT5B, ELOVL4, ABCC8, ADAM17, CNTN2, TBX15, TCEA2, TCEA3,
TCF7L2, TFAP2B, TIMP2, TOP1, TRAF3, UBE2G1, SCGB1A1, COL14A1, VEGFB, VEGFC, VRK2, WNT2, WT1, SEMA3B, MLLT10, GDF5, PIP4K2B, STX7, STK24, SLC43A1, AP3B1, STC2, CADPS, PDE8B, HSD17B6,
DNAH17, PDE5A, CRADD, SCEL, NRP1, AP3D1, HIP1R, DNAJA3, TBX18, ZMYM4, RAB11B, TRIP12, TRIP11, ZNHIT3, TAOK2, ITGBL1, NRXN3, MED27, LITAF, CLOCK, WSCD2, TRIM66, SRGAP3, USP3, PDCD6IP,
BCL2L11, HCN4, HMGXB4, GPC6, FAM13A, RBM6, PSME3, CALCRL, PATJ, HNRNPR, DSCR4, TRAIP, DLEU1, WARS2, ANAPC10, DLC1, PEMT, RAPGEF3, FAM3C, TOMM40, MIR9-1HG, IPO8, ATG7, ARFGEF1, CDC42EP3,
IGF2BP2, CAMKK2, ZNF268, SDCCAG8, TSPAN9, WWP2, WDR5, ADAMTS6, NISCH, NID2, RRAS2, ITGA11, MRAS, COBLL1, CPEB3, ABLIM3, EFR3B, PCNX1, TTC39A, MAPKBP1, ZHX3, CAND2, ZNF423, TNRC6B, CUL9,
PLXND1, ZZEF1, MPRIP, NUP205, STAB1, GSE1, FAM168A, ANKRD28, ASTN2, CLEC16A, SMG6, DMXL2, TTC28, CRTC1, SIK3, ABCB9, FLRT1, TBC1D22A, DSTYK, TNFAIP8, RAB26, PNKD, SH2B1, SETBP1, DNM3,
ARHGEF26, GNL3, MYEOV, TNRC6A, SLCO3A1, MACROD1, UBN1, SNX10, RMC1, PURG, PDZRN4, DPP7, PCA3, MLXIPL, ABHD5, PLCE1, DNAJC27, REEP2, RSRC1, PIAS4, TRIM33, KLF13, MYOZ2, TM6SF2, IL20RB,
C11orf24, CNTN5, WNT4, EPB41L4B, ARL15, P4HTM, IL17RD, TET2, DYM, QPCTL, ZCCHC10, SYTL2, PGPEP1, CNTLN, TEX10, CDKAL1, RASIP1, TTC12, CEP192, RIC8B, PBRM1, UQCC1, LRRC36, ACOXL, MNS1,
LGR4, MAML3, YEATS2, IFT122, VPS11, TMEM165, ANGPTL8, INKA2, PDGFC, MTFR1L, BTNL2, NRIP3, ANKS1B, BMAL2, BBX, ADAMTS9, PNPLA2, TMEM63C, PHTF2, ZMIZ1, ADAMTSL3, BIRC6, KIAA1328, WDR35, TAOK1,
DOCK6, ARHGAP21, JCAD, ZFAT, CCDC146, SCUBE2, PRUNE1, TRMT11, PAPPA2, RNF123, THADA, PRDM16, SLC39A8, KIF9, NSD1, HHIP, EBF2, ILRUN, FNDC3B, IQCH, YTHDC2, SLC13A3, RFX7, WNK1, CAPRIN2,
AHNAK, FTO, IRX1, CORO7, NUDT18, PRR5L, CYBRD1, NUP85, CPED1, DGLUCY, CCDC92, EPC1, CPEB4, IQCN, CMIP, APOLD1, CDADC1, TRIM8, ADAMTS10, SBF2, QTRT1, LRMDA, ZNRF3, ARID5B, DOT1L,
L3MBTL3, DSCR8, CREB3L3, RSPO3, AGBL4, AIFM2, ZDHHC12, MYLK2, NAV3, PHLDB2, RNF185, CABLES1, KLHL32, RNF157, KLHL29, C1QTNF3, C1QTNF7, VASN, C8orf34, TWIST2, TMEM219, DCST2, TSHZ2, DIS3L2, ACVR1C,
SLC66A3, CPNE4, ASZ1, MYO3B, CFL1P1, RFLNA, LINC00343, CCDC12, FAM53A, SLC38A9, LINGO2, PRUNE2, RETREG3, PAQR7, LONRF2, AFG2A, CCDC71L, DNAH10, DCP1B, CCDC171, DLEU7, CTAGE10P, REEP3, JMJD1C, HOXA11-AS,
JAZF1, RSBN1L, ATXN7L1, SEMA3D, CADM2, CFAP65, COL24A1, ZMIZ1-AS1, ITFG2-AS1, HECTD4, SH3PXD2B, SCAI, STON1-GTF2A1L, C14orf39, FFAR4, TBX10, C6orf58, TEX9, ZNF568, MAST4, RAB15, VGLL3, DOC2GP, MIR100HG, LINC00511,
MIR137HG, LINC01122, CASC15, CUEDC1, MICOS10, STX17-AS1, PALM2AKAP2, BDNF-AS, MIR4435-2HG, FAM185BP, LYPLAL1-DT, ACTBP11, LINC01829, SLC12A2-DT, THRB-AS1, MIR9-2HG, ZBTB44-DT, INS-IGF2, CASC8, TLCD2, PPIEL, ZBED3-AS1, ZBED5-AS1, PLIN4, DIRC3,
TDRG1, MIR29B2CHG, MAPT-AS1, CCNT2-AS1, LINC01415, HOTTIP, SRD5A3-AS1, IQCH-AS1, ADAMTS9-AS2, DPH6-DT, CORO7-PAM16, CHURC1-FNTB, MICOS10-NBL1, C1QTNF3-AMACR, PCAT1, PITX1-AS1, LINC01505, SCHLAP1, SPRY4-AS1, LINC01524, LINC01484, ITGA9-AS1, C5orf67, C1QTNF7-AS1, WARS2-AS1,
TSBP1-AS1, SMIM2-AS1, OSMR-DT, LINC01950, LINC02831, LINC01828, CASC19, LINC02210-CRHR1, SOCAR, LINC02357, LASTR, EXOSC10-AS1, EHMT2-AS1, LINC01956, CT70
